Organism: Mus musculus
Source: miEAA, GO Annotations indirect mature

microRNAs (2):
- mmu-miR-741-3p
- mmu-miR-194-5p

microRNA set: 3-hydroxykynureninase activity (GO:0061981)
